Organism: Schizosaccharomyces pombe
Source: Gene Ontology annotations
Aspect: biological process
Evidence codes: IMP mutant phenotype

Genes annotated directly (1):
- gad8 (serine/threonine protein kinase (AGC family) Gad8): involved in, IMP (part of cellular response to nitrogen starvation) PMID:24247430

GO term: negative regulation of TORC2 signaling
Any process that stops, prevents or reduces the frequency, rate or extent of TORC2 signaling.
Identifier: GO:1903940
Synonyms: down regulation of TORC2 signal transduction; down regulation of TORC2 signaling; down-regulation of TORC2 signal transduction; down-regulation of TORC2 signaling; downregulation of TORC2 signal transduction; downregulation of TORC2 signaling
Parent terms: is a negative regulation of TOR signaling; is a regulation of TORC2 signaling
Regulates: negatively regulates TORC2 signaling
